Gene list: mir23a
Species: Homo sapiens
Database: Harmonizome dataset GeneRIF Biological Term Annotations
Description: microRNA 23a. microRNAs (miRNAs) are short (20-24 nt) non-coding RNAs that are involved in post-transcriptional regulation of gene expression in multicellular organisms by affecting both the stability and translation of mRNAs. miRNAs are transcribed by RNA polymerase II as part of capped and polyadenylated primary transcripts (pri-miRNAs) that can be either protein-coding or non-coding. The primary transcript is cleaved by the Drosha ribonuclease III enzyme to produce an approximately 70-nt stem-loop precursor miRNA (pre-miRNA), which is further cleaved by the cytoplasmic Dicer ribonuclease to generate the mature miRNA and antisense miRNA star (miRNA*) products. The mature miRNA is incorporated into a RNA-induced silencing complex (RISC), which recognizes target mRNAs through imperfect base pairing with the miRNA and most commonly results in translational inhibition or destabilization of the target mRNA. The RefSeq represents the predicted microRNA stem-loop. [provided by RefSeq, Sep 2009] (NCBI Entrez Gene Database, 407010)
Set type: biological term
Association: gene-biological term associations from literature-supported statements describing functions of genes
Measurement: association by literature curation

Genes (29):
- CDH1 (cadherin 1)
- CREB1 (cAMP responsive element binding protein 1)
- FANCG (FA complementation group G)
- GLS (glutaminase)
- HOXB4 (homeobox B4)
- IL6R (interleukin 6 receptor)
- IRS1 (insulin receptor substrate 1)
- JUN (Jun proto-oncogene, AP-1 transcription factor subunit)
- MIR125B1 (microRNA 125b-1)
- MIR193A (microRNA 193a)
- MIR199B (microRNA 199b)
- MIR221 (microRNA 221)
- MIR223 (microRNA 223)
- MIR23A (microRNA 23a)
- MIR23B (microRNA 23b)
- MIR24-2 (microRNA 24-2)
- MIR27A (microRNA 27a)
- MIR338 (microRNA 338)
- MT2A (metallothionein 2A)
- MTSS1 (MTSS I-BAR domain containing 1)
- MYC (MYC proto-oncogene, bHLH transcription factor)
- NFATC3 (nuclear factor of activated T cells 3)
- PPP2R5E (protein phosphatase 2 regulatory subunit B'epsilon)
- PRDM1 (PR/SET domain 1)
- RELA (RELA proto-oncogene, NF-kB subunit)
- SPRY2 (sprouty RTK signaling antagonist 2)
- TGFB1 (transforming growth factor beta 1)
- TOP1 (DNA topoisomerase I)
- XIAP (X-linked inhibitor of apoptosis)
